Organism: Homo sapiens
Source: MSigDB 2026.2.Hs, GO biological process

Members (122):
AAK1, ABCA2, ADIPOQ, AHI1, ANGPT1, ANKRD13A, ANKRD13B, ANKRD13D, ANXA2, AP2M1, APELA, APLN, APLNR, APOA5, APOC1, APOC2, APOC3, APP, ARAP1, ARC, ARF1, ARF6, ARRB1, ARRB2, ATAD1,
ATXN2, B2M, BICD1, BMP2K, C3, CBL, CCDC32, CCL19, CCL21, CCR7, CD63, CLU, DAB2, DGKD, DKK1, DLG4, DRD2, DRD4, DTNBP1, EFNB2, EGF, FLOT1, FMR1, GREM1, GSG1L,
H1-1, HAMP, HFE, HIP1, HIP1R, HPCA, IL4, INSR, IQSEC1, IQSEC2, IQSEC3, ITGB3, LDLRAP1, LPAR1, LRPAP1, MAGI2, MDM2, MIR17, MIR185, MIR199A1, MIR205, MIR27B, MKLN1, MTMR2, NCDN,
NECAB2, NEU3, NRG1, NTF3, NUMB, OPHN1, PCSK9, PICALM, PICK1, PIK3CB, PIP5K1C, PLCG2, PPP3R1, PPT1, RAB21, RABEP1, RAC1, RALA, RIN3, RNF216, RSPO1, SDCBP, SELE, SERPINE1, SFRP4,
SGIP1, SH3GL3, SMAP1, SNAP91, SUSD4, SYK, SYT17, TAMALIN, TBC1D5, TF, TNK2, UBQLN2, UNC119, USH1G, USP46, USP6, VAC14, VEGFA, VTN, WASL, WDR54, WNT3A

Set: GOBP_REGULATION_OF_RECEPTOR_MEDIATED_ENDOCYTOSIS
regulation of receptor-mediated endocytosis
Exact source: GO:0048259
